# Glycogen Storage Disease Type 1A (GSD1A) or Von Gierke Disease

Organism: Homo sapiens
Source: SMPDB, Enrichment Map gene sets

Genes (18):
- ALDOB (aldolase, fructose-bisphosphate B)
- CAD (carbamoyl-phosphate synthetase 2, aspartate transcarbamylase, and dihydroorotase)
- BPGM (bisphosphoglycerate mutase)
- ENO1 (enolase 1)
- FBP2 (fructose-bisphosphatase 2)
- G6PC3 (glucose-6-phosphatase catalytic subunit 3)
- GALM (galactose mutarotase)
- GAPDHS (glyceraldehyde-3-phosphate dehydrogenase, spermatogenic)
- GPI (glucose-6-phosphate isomerase)
- HK1 (hexokinase 1)
- MDH2 (malate dehydrogenase 2)
- MPC1 (mitochondrial pyruvate carrier 1)
- PANK4 (pantothenate kinase 4 (inactive))
- PCK2 (phosphoenolpyruvate carboxykinase 2, mitochondrial)
- PGAM1 (phosphoglycerate mutase 1)
- SLC25A18 (solute carrier family 25 member 18)
- SLC2A13 (solute carrier family 2 member 13)
- TPI1 (triosephosphate isomerase 1)

Identifier: SMP0120488
